# endochondral bone growth

Organism: Homo sapiens
Source: Gene Ontology annotations
Aspect: biological process
Evidence codes: IEA electronic annotation; ISS sequence or structural similarity; TAS traceable author statement

The increase in size or mass of an endochondral bone that contributes to the shaping of the bone.

Genes annotated directly (4):
- DDR2 (discoidin domain receptor tyrosine kinase 2): involved in, ISS; IEA
- EVC (EvC ciliary complex subunit 1): involved in, ISS; IEA
- FGFR2 (fibroblast growth factor receptor 2): involved in, IEA
- FGFR3 (fibroblast growth factor receptor 3): involved in, TAS PMID:15748888

Further genes annotated to more specific terms (9):
CER1, TSKU, RARG, STC1, CTDSPL2, NPPC, SOX9, ATF2, NPR2

Identifier: GO:0003416
Parent terms: is a bone growth
Child terms with annotated genes: growth plate cartilage development (9)
